Organism: Homo sapiens
Source: Probes & Drugs

Targets (18):
- AKR1B1 (aldo-keto reductase family 1 member B): inhibitor; biochemical pActivity 6.57
- AKR1B10 (aldo-keto reductase family 1 member B10): inhibitor
- CHRM1 (cholinergic receptor muscarinic 1): biochemical pActivity 7.05
- CYP1A2 (cytochrome P450 family 1 subfamily A member 2): biochemical pActivity 4.9
- CYP3A4 (cytochrome P450 family 3 subfamily A member 4): biochemical pActivity 4.7
- EDNRA (endothelin receptor type A): cellular pActivity 5.12
- GLA (galactosidase alpha): biochemical pActivity 5.0
- GSTP1 (glutathione S-transferase pi 1): inhibitor
- HIF1A (hypoxia inducible factor 1 subunit alpha): biochemical pActivity 4.8
- HSD17B10 (hydroxysteroid 17-beta dehydrogenase 10): biochemical pActivity 4.5
- MAPK1 (mitogen-activated protein kinase 1): biochemical pActivity 4.63
- MAPT (microtubule associated protein tau): biochemical pActivity 5.05
- NPSR1 (neuropeptide S receptor 1): biochemical pActivity 4.8
- PDE5A (phosphodiesterase 5A): modulator
- PMP22 (peripheral myelin protein 22): biochemical pActivity 4.02
- TDP1 (tyrosyl-DNA phosphodiesterase 1): biochemical pActivity 6.6
- TGR: biochemical pActivity 4.3
- TSHR (thyroid stimulating hormone receptor): biochemical pActivity 5.4

Compound: EXISULIND
